# hypochromic microcytic anemia

Organism: Mus musculus (genes given as human orthologs)
Source: Harmonizome dataset MPO Gene-Phenotype Associations
Set type: phenotype
Association: gene-phenotype associations from phenotyping studies of knockout mice
Measurement: association by various assays depending on phenotype

A microcytic anemia characterized by paler than normal blood cells. (Human Disease Ontology, DOID_0050642)

Genes (9):
ATP4A NCKAP1L PICALM SLC11A2 SLC40A1 SPTA1 STEAP3 TFRC UROS

Link: http://www.informatics.jax.org/searches/Phat.cgi?id=MP:0008388
